Organism: Homo sapiens
Source: Alliance of Genome Resources disease annotations
Evidence codes: IAGP association of genotype and phenotype; IEA electronic annotation

Associated genes (1):
- TTPA (alpha tocopherol transfer protein): implicated, IAGP | implicated via orthology, IEA based on Ttpa (Mmu)

Disease: familial isolated deficiency of vitamin E
A vitamin metabolic disorder characterized by progressive spino-cerebellar ataxia, loss of proprioception, areflexia, and marked deficiency in vitamin E that has material basis in homozygous or compound heterozygous mutation in the TTPA gene on chromosome 8q12.
Identifier: DOID:0090028
Synonyms: ataxia and retinitis pigmentosa with isolated vitamin E deficiency; ataxia with isolated vitamin E deficiency; ataxia with vitamin E deficiency; AVED; familial isolated vitamin E deficiency; Friedreich ataxia phenotype with selective vitamin E deficiency
Parent terms: is a vitamin metabolic disorder; is a autosomal recessive cerebellar ataxia; is a Vitamin E Deficiency
